anoxia hypersensitive
Caenorhabditis elegans, WormBase phenotype annotations

Animals respond to anoxic (trace oxygen levels) stress after a shorter exposure time compared to control.

Identifier: WBPhenotype:0001380
Parent terms: is a anoxia response variant

Genes whose perturbation gives this phenotype (14):
- fat-6 (Delta(9)-fatty-acid desaturase fat-6): (RNAi) WBPaper00046527
- fat-2 (Delta(12) fatty acid desaturase fat-2;Fatty acid desaturase): (RNAi) WBPaper00046527
- fat-4 (Delta(5) fatty acid desaturase fat-4): (RNAi) WBPaper00046527
- fat-7 (Delta(9)-fatty-acid desaturase fat-7): (RNAi) WBPaper00046527
- fat-3 (Delta(6)-fatty-acid desaturase fat-3;Fatty acid desaturase domain-containing protein): (RNAi) WBPaper00046527
- elo-1 (Long chain fatty acid elongase 1): (RNAi) WBPaper00046527
- R13H8.6: (allele) WBPaper00046527
- hyl-2 (Ceramide synthase hyl-2): (allele) WBPaper00033113; (allele) WBPaper00046527
- gsy-1 (Glycogen): (RNAi) WBPaper00033086
- R13H8.3 (ncRNA): (allele) WBPaper00046527
- R13H8.5 (ncRNA): (allele) WBPaper00046527
- fat-1 (Omega-3 fatty acid desaturase fat-1): (RNAi) WBPaper00046527
- fat-5 (Delta(9)-fatty-acid desaturase fat-5): (RNAi) WBPaper00046527
- daf-16 (Forkhead box protein O): (allele) WBPaper00046527; (RNAi) WBPaper00046527
